Organism: Homo sapiens
Source: MSigDB 2026.2.Hs, GO biological process

Members (81):
IFNA10 PTK2B TNFSF13 SHLD3 XBP1 CD19 IFNA17 DOCK10 SHLD2 MLH1 KMT5C IFNA8 IFNK MFNG LFNG IFNA21 DOCK11 IL6 IL4 DDRGK1 DLL1 ST3GAL1 IFNA4 IRF8 IFNA5
EXOSC6 KMT5B PAXIP1 NOTCH2 MSH2 CLCF1 IFNB1 HSPD1 POU2AF1 IL10 IL2 CDH17 IFNA7 PMS2 RIF1 TAOK3 CD40LG MAD2L2 SUPT6H JMJD1C TFRC TNFSF4 NFKBIZ TGFB1 PCYT1A
IFNA2 GPR183 HMCES TP53BP1 IFNA14 RNF168 RAG2 PHF14 IL21 IFNA6 IFNA16 CR1 IL40 IFNW1 PARP3 GAPT EXOSC3 IFNE SPI1 CCR6 ADAM10 LIG4 CD180 BATF NBN
MSH6 RNF8 FCGR2B SANBR SLC15A4 SHLD1

Gene list: GOBP_B_CELL_ACTIVATION_INVOLVED_IN_IMMUNE_RESPONSE
B cell activation involved in immune response
Exact source: GO:0002312
